ZNF780A (zinc finger protein 780A)
Homo sapiens, ChEA3 tissue library, muscle

Content: genes co-expressed with the factor in samples of this tissue

Co-expressed genes (300):
ERVW-1, ZNF37A, TPH2, CLN5, TEX9, ZNF562, RP11-124L9.2, DDHD1, FBXO15, CCDC30, C4BPB, PGBD2, LCLAT1, ZNF471, NOPCHAP1, B4GALNT2, TIGD1, RPAP2, IGFL4, SLC14A2, ZNF480, ZNF493, INTU, FCRL5, ACSM2A,
POU5F2, SPATA6L, CYB5R4, GLB1L3, SPEF2, EFHC1, RP11-646I6.3, DELEC1, C12orf76, CA5B, AL023806.1, MTRFR, CCDC125, ZNF37BP, SFT2D2, SULT1C5P, OLA1P3, GALR1, ADAM32, RDH16, NXNL2, ALG11, ZNF347, FAM228B, PDE6A,
SRD5A1, FAM47E, EFCAB3, ZNF426, AC008072.1, ZNF519, GOLGA2P11, ZNF470, STK33, HELB, CEP43, FMO5, ZNF670-ZNF695, RP11-307A17.2, TRAPPC3L, FRK, HLA-L, CFAP69, RP11-74M13.4, CCDC171, PUS7L, SLFN12L, PATE4, CHP2, CTD-2554C21.2,
WHAMMP3, ATXN3, KYNU, UNC80, CCDC169, WHAMMP2, CCDC148, KLRD1, CCDC122, ATP9B, SSTR2, UTS2B, IQCF3, ZDHHC15, TMC2, SLC27A5, KIAA1328, CCDC144A, AKR1B15, RP11-536C10.3, ANKLE1, TBC1D32, ZNF224, IYD, NPAP1,
RP11-455G16.1, PRDM5, WTIP, APOL4, PDZD9, GSTO2, ADGRF1, DPY19L2P2, CYP3A5, SHPRH, TCAF2, ZSCAN30, FAM241A, ZNF788P, PLEKHD1, CYB5R5, GOLGA2P5, SMAD2, ZNF200, RP11-226E21.4, KIAA2012, SCG3, MMS22L, POTEC, SPTLC3,
RP11-169L17.3, WDPCP, FSIP2, REDIC1, ALPK1, ANXA13, SIGLEC8, CECR7, C12orf60, RP11-10O17.1, TTC34, HLA-DQA1, CDKL5, SZT2, KPNA5, ZNF717, ODF2L, MIPOL1, ZNF773, THUMPD1, CYP46A1, CCDC144BP, TESPA1, ZKSCAN3, RP11-308D16.2,
USP33, RAD51D, SLC22A25, NIBAN3, TMEM106B, FAM221A, FOXL2NB, CTD-2311M21.2, ADAMTSL3, KIR3DX1, XRCC2, PRDM7, ASTN2, LRRC57, RP11-386I23.1, EFCAB12, C2orf81, ITK, PCDHA4, ZC3H11D, C8orf34, SULT1B1, FGF13, TMEM212, B3GAT1,
ADH4, RP11-749H20.3, TMEM236, HSD17B2, OR7D2, ZFP14, ORC4, INO80C, PDE12, ASB3, ZNF506, OPHN1, SUCLG2P4, KLF8, RILPL2, ABHD12B, ZNF793, SCN1A, MTO1, SERPINA10, SHC4, EFCAB6, HYKK, BLOC1S6, ANKRD36BP2,
CLLU1, SCD5, ZNF225, CSMD3, RASEF, MCF2L2, RP11-484L7.2, RP11-9J18.1, ZNF26, TPK1, ACSBG1, FBXO24, IKZF3, CPN2, EPPIN, ZNF571, GVQW1, TPTE2P2, ARHGAP15, EYS, TMEM45A, ZNF445, TEX35, MAGI2, ZNF382,
NAPG, FAM120C, UGT1A1, FTO, KIF6, RP1-76C18.1, HTN1, TBC1D8B, HTRA4, KCNMB3, SLC35E3, DYNAP, PARP15, NPFFR1, MTAP, LRRK1, KATNAL2, ACSM2B, DCDC1, POU2AF1, ANKRD20A3P, FAM227A, GCSAML, RGSL1, ZNF585A,
KCNV1, SLC35F4, ZNF527, MAB21L3, NME7, RGR, SFXN2, CTCFL, POC1B, AP002962.1, RP11-153M7.3, CFAP54, ZNF891, SLC6A20, PACRGL, RP11-111M22.2, OR11A1, FNTA, ZNF660, CRYBB2P1, CCSER1, FAM135B, FAM3B, MOBP, CAPS2,
ACBD7, CA5A, DNAH7, REL, CHMP1B2P, MORC4, AC000367.1, ZNF585B, NANOGP1, MCM9, RP11-47I22.4, ZNF765, RP11-241F15.3, KIAA0825, CNGB3, SCIN, PPP5D1P, SLC37A2, SCART1, LINS1, FAM111B, LINC02898, KLHL6, CSPG4P12, FAM9B
